Organism: Homo sapiens
Source: MSigDB 2026.2.Hs, GO biological process

Members (17):
CLEC7A, TRIM58, EDNRB, MAP3K13, ADAM7, TMPRSS12, SIRT2, BNC1, KIF14, WEE2, LRRK2, PAEP, NPPC, TCP11X2, BCL11A, TCP11, TCP11X1

Set: GOBP_REGULATION_OF_CELL_MATURATION
regulation of cell maturation
Exact source: GO:1903429
